Organism: Rattus norvegicus
Source: miEAA, miRWalk GO mature

microRNAs (2):
rno-miR-1-3p, rno-miR-206-3p

microRNA set: GO0042063 gliogenesis
